# GOBP_ENDOCRINE_PANCREAS_DEVELOPMENT

Organism: Homo sapiens
Source: MSigDB 2026.2.Hs, GO biological process

endocrine pancreas development

Members (32):
AKT1, ARX, BAD, BAK1, BMAL1, BMP4, BMP5, BMP6, CDH2, CDK6, CLOCK, DLL1, DSG2, EIF2AK3, FOXA2, GSK3A, GSK3B, HNF1B, IL6, IL6R, INSM1, MIR541, MNX1, NEUROD1, NKX6-1,
PAX4, PAX6, PDPK1, PDX1, RFX3, RFX6, RHEB

Exact source: GO:0031018
